# muc8

Organism: Homo sapiens
Source: Harmonizome dataset GeneRIF Biological Term Annotations
Set type: biological term
Association: gene-biological term associations from literature-supported statements describing functions of genes
Measurement: association by literature curation

Genes (11):
- HMGB1 (high mobility group box 1)
- IGF1 (insulin like growth factor 1)
- IL1B (interleukin 1 beta)
- MUC1 (mucin 1, cell surface associated)
- MUC2 (mucin 2, oligomeric mucus/gel-forming)
- MUC5AC (mucin 5AC, oligomeric mucus/gel-forming)
- MUC5B (mucin 5B, oligomeric mucus/gel-forming)
- MUC8 (mucin 8)
- NONO (non-POU domain containing octamer binding)
- SOCS3 (suppressor of cytokine signaling 3)
- TFAP2A (transcription factor AP-2 alpha)
